Organism: Gallus gallus
Source: Gene Ontology annotations
Aspect: molecular function
Evidence codes: IBA biological aspect of ancestor; IEA electronic annotation; ISS sequence or structural similarity

Genes annotated directly (4):
- ENAH (ENAH actin regulator): enables, IBA
- PCLO (piccolo presynaptic cytomatrix protein): enables, IEA; ISS
- VASP (vasodilator-stimulated phosphoprotein): enables, IBA; IEA
- WIPF3 (WAS/WASL interacting protein family member 3): enables, IBA

Genes annotated directly: enables, IEA (4):
- RHOQ (ras homolog family member Q)
- CTTN (cortactin)
- HTT (huntingtin)
- FMNL1 (formin like 1)

GO term: profilin binding
Binding to profilin, an actin-binding protein that forms a complex with G-actin and prevents it from polymerizing to form F-actin.
Identifier: GO:0005522
Parent terms: is a protein binding
